fitness: decreased
Nakaseomyces glabratus CBS 138, Candida Genome Database phenotype annotations

The ability of an organism to reproduce and to produce viable progeny.

Genes whose perturbation gives this phenotype (70):
- SLA2 (Sla2p): null, haploid, large-scale survey, doubling time of ≥2 SD below the average fitness PMID:24945925
- BAS1 (Bas1p): null, haploid, large-scale survey, doubling time of ≥2 SD below the average fitness PMID:24945925
- CPP1: null, haploid, large-scale survey, doubling time of ≥2 SD below the average fitness PMID:24945925
- TIP41 (Tip41p): null, haploid, large-scale survey, doubling time of ≥2 SD below the average fitness PMID:24945925
- PFK1 (6-phosphofructokinase subunit alpha): null, haploid, large-scale survey, doubling time of ≥2 SD below the average fitness PMID:24945925
- PHO23 (Pho23p): null, haploid, large-scale survey, doubling time of ≥2 SD below the average fitness PMID:24945925
- MNN10 (alpha-1,6-mannosyltransferase): null, haploid, large-scale survey, doubling time of ≥2 SD below the average fitness PMID:24945925
- CKA1 (casein kinase 2 catalytic subunit CKA1): null, haploid, large-scale survey, doubling time of ≥2 SD below the average fitness PMID:24945925
- GPA2 (guanine nucleotide-binding protein subunit alpha): null, haploid, large-scale survey, doubling time of ≥2 SD below the average fitness PMID:24945925
- KTR2 (mannosyltransferase KTR2): null, haploid, large-scale survey, doubling time of ≥2 SD below the average fitness PMID:24945925
- RAS1 (Ras family GTPase RAS1): null, haploid, large-scale survey, doubling time of ≥2 SD below the average fitness PMID:24945925
- CWH41 (mannosyl-oligosaccharide glucosidase): null, haploid, large-scale survey, doubling time of ≥2 SD below the average fitness PMID:24945925
- TPN1 (Tpn1p): null, haploid, large-scale survey, doubling time of ≥2 SD below the average fitness PMID:24945925
- STT4 (1-phosphatidylinositol 4-kinase STT4): null, haploid, large-scale survey, doubling time of ≥2 SD below the average fitness PMID:24945925
- YFH1 (ferroxidase): null, haploid, large-scale survey, doubling time of ≥2 SD below the average fitness PMID:24945925
- EMI1 (Emi1p): null, haploid, large-scale survey, doubling time of ≥2 SD below the average fitness PMID:24945925
- RPD3 (histone deacetylase RPD3): null, haploid, large-scale survey, doubling time of ≥2 SD below the average fitness PMID:24945925
- RTF1 (RNA polymerase-associated protein): null, haploid, large-scale survey, doubling time of ≥2 SD below the average fitness PMID:24945925
- GZF3 (Gzf3p): null, haploid, large-scale survey, doubling time of ≥2 SD below the average fitness PMID:24945925
- SAC7 (GTPase-activating protein SAC7): null, haploid, large-scale survey, doubling time of ≥2 SD below the average fitness PMID:24945925
- LAS21 (mannose-ethanolamine phosphotransferase LAS21): null, haploid, large-scale survey, doubling time of ≥2 SD below the average fitness PMID:24945925
- CNE1 (calnexin): null, haploid, large-scale survey, doubling time of ≥2 SD below the average fitness PMID:24945925
- BNI1 (formin BNI1): null, haploid, large-scale survey, doubling time of ≥2 SD below the average fitness PMID:24945925
- CDC12 (septin CDC12): null, haploid, large-scale survey, doubling time of ≥2 SD below the average fitness PMID:24945925
- MKS1 (Mks1p): null, haploid, large-scale survey, doubling time of ≥2 SD below the average fitness PMID:24945925
- GVI51_E03223 (Ras family guanine nucleotide exchange factor CDC25): null, haploid, large-scale survey, doubling time of ≥2 SD below the average fitness PMID:24945925
- HDA1 (histone deacetylase HDA1): null, haploid, large-scale survey, doubling time of ≥2 SD below the average fitness PMID:24945925
- CST6 (Cst6p): null, haploid, large-scale survey, doubling time of ≥2 SD below the average fitness PMID:24945925
- SFL1 (Sfl1p): null, haploid, large-scale survey, doubling time of ≥2 SD below the average fitness PMID:24945925
- GVI51_A00451 (Zn(II)2Cys6 transcription factor): null, haploid, large-scale survey, doubling time of ≥2 SD below the average fitness PMID:24945925
- SWD1 (COMPASS subunit protein SWD1): null, haploid, large-scale survey, doubling time of ≥2 SD below the average fitness PMID:24945925
- GET2 (GET complex subunit GET2): null, haploid, large-scale survey, doubling time of ≥2 SD below the average fitness PMID:24945925
- HIR3 (Hir3p): null, haploid, large-scale survey, doubling time of ≥2 SD below the average fitness PMID:24945925
- INP53 (INP53): null, haploid, large-scale survey, doubling time of ≥2 SD below the average fitness PMID:24945925
- KRE1 (Kre1p): null, haploid, large-scale survey, doubling time of ≥2 SD below the average fitness PMID:24945925
- LEM3 (Lem3p): null, haploid, large-scale survey, doubling time of ≥2 SD below the average fitness PMID:24945925
- MPS3 (Mps3p): null, haploid, large-scale survey, doubling time of ≥2 SD below the average fitness PMID:24945925
- HST1 (HST1): null, haploid, large-scale survey, doubling time of ≥2 SD below the average fitness PMID:24945925
- ASF1 (nucleosome assembly factor ASF1): null, haploid, large-scale survey, doubling time of ≥2 SD below the average fitness PMID:24945925
- HIR2 (Hir2p): null, haploid, large-scale survey, doubling time of ≥2 SD below the average fitness PMID:24945925
- AEP3 (Aep3p): null, haploid, large-scale survey, doubling time of ≥2 SD below the average fitness PMID:24945925
- SWM1 (Swm1p): null, haploid, large-scale survey, doubling time of ≥2 SD below the average fitness PMID:24945925
- SIN3 (transcriptional regulator SIN3): null, haploid, large-scale survey, doubling time of ≥2 SD below the average fitness PMID:24945925
- BRE2 (Bre2p): null, haploid, large-scale survey, doubling time of ≥2 SD below the average fitness PMID:24945925
- SDS3 (Sds3p): null, haploid, large-scale survey, doubling time of ≥2 SD below the average fitness PMID:24945925
- MNN4 (Mnn4p): null, haploid, large-scale survey, doubling time of ≥2 SD below the average fitness PMID:24945925
- ATM1 (ATP-binding cassette Fe/S cluster precursor transporter ATM1): null, haploid, large-scale survey, doubling time of ≥2 SD below the average fitness PMID:24945925
- ANC1: null, haploid, large-scale survey, doubling time of ≥2 SD below the average fitness PMID:24945925
- ROT2 (glucan 1,3-alpha-glucosidase ROT2): null, haploid, large-scale survey, doubling time of ≥2 SD below the average fitness PMID:24945925
- CYC8 (transcription regulator CYC8): null, haploid, large-scale survey, doubling time of ≥2 SD below the average fitness PMID:24945925
- SPT8 (SAGA complex subunit SPT8): null, haploid, large-scale survey, doubling time of ≥2 SD below the average fitness PMID:24945925
- GVI51_A01639 (uncharacterized protein): null, haploid, large-scale survey, doubling time of ≥2 SD below the average fitness PMID:24945925
- PHO4 (phosphate-sensing transcription factor PHO4): null, haploid, large-scale survey, doubling time of ≥2 SD below the average fitness PMID:24945925
- BIG1 (Big1p): null, haploid, large-scale survey, doubling time of ≥2 SD below the average fitness PMID:24945925
- VIG9: null, haploid, large-scale survey, doubling time of ≥2 SD below the average fitness PMID:24945925
- CBK1 (serine/threonine protein kinase CBK1): null, haploid, large-scale survey, doubling time of ≥2 SD below the average fitness PMID:24945925
- TUP11: null, haploid, large-scale survey, doubling time of ≥2 SD below the average fitness PMID:24945925
- KES1 (oxysterol-binding protein KES1): null, haploid, large-scale survey, doubling time of ≥2 SD below the average fitness PMID:24945925
- ISC1 (inositol phosphosphingolipid phospholipase): null, haploid, large-scale survey, doubling time of ≥2 SD below the average fitness PMID:24945925
- RTG1 (Rtg1p): null, haploid, large-scale survey, doubling time of ≥2 SD below the average fitness PMID:24945925
- ECM1 (Ecm1p): null, haploid, large-scale survey, doubling time of ≥2 SD below the average fitness PMID:24945925
- SET2 (histone methyltransferase SET2): null, haploid, large-scale survey, doubling time of ≥2 SD below the average fitness PMID:24945925
- VPS15 (ubiquitin-binding serine/threonine protein kinase VPS15): null, haploid, large-scale survey, doubling time of ≥2 SD below the average fitness PMID:24945925
- MBP1 (transcription factor MBP1): null, haploid, large-scale survey, doubling time of ≥2 SD below the average fitness PMID:24945925
- SLG1 (Slg1p): null, haploid, large-scale survey, doubling time of ≥2 SD below the average fitness PMID:24945925
- CKB2 (casein kinase 2 regulatory subunit CKB2): null, haploid, large-scale survey, doubling time of ≥2 SD below the average fitness PMID:24945925
- STP2: null, haploid, large-scale survey, doubling time of ≥2 SD below the average fitness PMID:24945925
- ALG5 (dolichyl-phosphate beta-glucosyltransferase): null, haploid, large-scale survey, doubling time of ≥2 SD below the average fitness PMID:24945925
- DEP1 (Rpd3L histone deacetylase complex subunit DEP1): null, haploid, large-scale survey, doubling time of ≥2 SD below the average fitness PMID:24945925
- GPR1 (Gpr1p): null, haploid, large-scale survey, doubling time of ≥2 SD below the average fitness PMID:24945925
